# QUERCETIN

Organism: Homo sapiens
Source: Probes & Drugs

Targets (225):
- CCND1: biochemical pActivity 4.21
- ELAVL3: biochemical pActivity 5.75
- PTPN1: biochemical pActivity 4.63
- UREB: biochemical pActivity 4.96
- IPMK: biochemical pActivity 5.64
- LEF: biochemical pActivity 5.3
- FABI: biochemical pActivity 5.89
- MGAM2: biochemical pActivity 5.11
- PLK1: biochemical pActivity 4.72
- BACE1: biochemical pActivity 5.22
- LPO: biochemical pActivity 5.21
- KDM4E: biochemical pActivity 5.03
- METTL14: biochemical pActivity 5.56
- EGFR: biochemical pActivity 5.44
- KDM1A: biochemical pActivity 5.9
- CA4: biochemical pActivity 5.1
- RET: biochemical pActivity 4.11
- MGAM: biochemical pActivity 5.11
- ALOX15: biochemical pActivity 5.8; cellular pActivity 6.37
- CSNK2B: biochemical pActivity 6.26
- ADORA3 (adenosine A3 receptor): biochemical pActivity 5.38; cellular pActivity 4.52
- NOS2: cellular pActivity 4.79
- CA6: biochemical pActivity 5.21
- GAA: biochemical pActivity 5.1
- PLAU: biochemical pActivity 4.92
- HNRNPA1: biochemical pActivity 5.41
- NR1I2: activator
- ABCG2: biochemical pActivity 6.56; cellular pActivity 5.14
- HIF1A: biochemical pActivity 5.35
- SLC2A4: cellular pActivity 4.8
- RECQL: biochemical pActivity 5.9
- SLC2A2: cellular pActivity 4.92
- CYP2D6: biochemical pActivity 4.5
- DRD4: biochemical pActivity 5.11
- HTR2B: biochemical pActivity 4.71
- TRPC5: cellular pActivity 5.19
- MPO: biochemical pActivity 5.9
- CYP2C19: biochemical pActivity 4.89
- STAT6: biochemical pActivity 5.6
- F2 (coagulation factor II, thrombin): biochemical pActivity 5.82
- GSK3B: biochemical pActivity 5.7
- AKT1 (AKT serine/threonine kinase 1): biochemical pActivity 5.27
- CA5B: biochemical pActivity 4.92
- ELANE: biochemical pActivity 4.88
- EPHX2 (epoxide hydrolase 2): biochemical pActivity 4.47
- CDK5R1: biochemical pActivity 4.64
- POLB: biochemical pActivity 6.48
- METTL3: biochemical pActivity 5.56
- STAT3: inhibitor
- SRTA: biochemical pActivity 4.28
- CCNB1 (cyclin B1): biochemical pActivity 4.7
- AXL: biochemical pActivity 6.02
- MAL62: biochemical pActivity 4.81
- CDK1: biochemical pActivity 4.7
- LAP3: biochemical pActivity 4.46
- CA2: biochemical pActivity 5.59
- TB10.70.5800: biochemical pActivity 4.65
- NPSR1: biochemical pActivity 6.8
- FTL: biochemical pActivity 4.45
- HSD17B2: biochemical pActivity 5.81; cellular pActivity 5.81
- CSNK2A1: biochemical pActivity 5.93
- CTRC (chymotrypsin C): biochemical pActivity 4.0
- MDH2: biochemical pActivity 5.22
- TYR: biochemical pActivity 4.35
- CYP1A1: biochemical pActivity 5.92; cellular pActivity 5.03
- NUAK1: biochemical pActivity 5.29
- CCNB2: biochemical pActivity 4.12
- ACHE: biochemical pActivity 4.98
- GSK3A: biochemical pActivity 5.68
- KMT2A: biochemical pActivity 4.75
- FLT3: biochemical pActivity 6.23
- CA9: biochemical pActivity 5.16
- OPRK1: biochemical pActivity 4.9
- FTO: biochemical pActivity 5.02
- LCK: biochemical pActivity 4.89
- LPCAT1: inhibitor
- HSD17B10: biochemical pActivity 6.3
- IP6K2: biochemical pActivity 6.16
- CA1: biochemical pActivity 5.57
- AMY1A: biochemical pActivity 4.67
- SNCA: cellular pActivity 4.7
- ALOX5: biochemical pActivity 5.48; cellular pActivity 5.52
- CYP1B1: inhibitor; biochemical pActivity 7.64; cellular pActivity 5.81
- PIK3R1: biochemical pActivity 5.42
- GPR35: cellular pActivity 5.1
- APEX1: biochemical pActivity 4.7
- MMP9: biochemical pActivity 6.28
- MAOB: biochemical pActivity 4.05
- PKN1: biochemical pActivity 5.24
- FABZ: biochemical pActivity 5.82
- KDR: biochemical pActivity 6.16
- NLRP3: cellular pActivity 4.43
- CHRM1: biochemical pActivity 4.7
- MET: biochemical pActivity 6.24
- DAPK1: biochemical pActivity 5.05
- CDK2: biochemical pActivity 4.4
- BRAF: biochemical pActivity 5.12
- PNLIP: biochemical pActivity 4.94
- GLO1: biochemical pActivity 5.16
- SULT2A1: biochemical pActivity 4.47
- CA3: biochemical pActivity 5.09
- PIM1: biochemical pActivity 6.3
- S: biochemical pActivity 4.08
- SI: biochemical pActivity 5.11
- ALOX12: biochemical pActivity 6.0
- G6PD: biochemical pActivity 4.51
- PTGS2: biochemical pActivity 4.3
- SLCO2B1: cellular pActivity 5.14
- NEK2: biochemical pActivity 5.24
- PGR: biochemical pActivity 4.85
- GALK1: biochemical pActivity 4.38
- NQO2: inhibitor
- PIK3CG: biochemical pActivity 4.86
- CYP2C9: biochemical pActivity 5.04
- LMNA: biochemical pActivity 4.85
- SYK: biochemical pActivity 4.7; cellular pActivity 4.46
- MAL32: biochemical pActivity 4.81
- PTK2 (protein tyrosine kinase 2): biochemical pActivity 5.92
- AKR1B1 (aldo-keto reductase family 1 member B): biochemical pActivity 5.66
- PLA2G1B (phospholipase A2 group IB): biochemical pActivity 5.7
- MEN1: biochemical pActivity 4.75
- CDK4: biochemical pActivity 4.21
- PREP: biochemical pActivity 4.89
- DXR: biochemical pActivity 5.72
- MMP12: biochemical pActivity 4.99
- MAPK1: biochemical pActivity 4.45
- PTGS1: biochemical pActivity 4.3
- AKR1C21: biochemical pActivity 5.06
- LPCAT2: inhibitor
- MMP2: biochemical pActivity 5.17
- MAPK14: biochemical pActivity 5.46
- CA7: biochemical pActivity 5.32
- AMPC: biochemical pActivity 5.4
- MMP13: biochemical pActivity 5.07
- PRSS2: biochemical pActivity 4.81
- AKR1A1: biochemical pActivity 5.03
- DDLB: biochemical pActivity 4.7
- CA5A: biochemical pActivity 5.17
- SLC16A7: cellular pActivity 5.3
- CSNK2A2: biochemical pActivity 6.26
- AURKB: biochemical pActivity 6.04
- CALM1: biochemical pActivity 4.89
- ABCC4: cellular pActivity 4.68
- MAL12: biochemical pActivity 4.81
- M18AAP: biochemical pActivity 6.41
- MAPT: biochemical pActivity 5.0
- CEBPB (CCAAT enhancer binding protein beta): inhibitor
- CTNNB1: biochemical pActivity 5.28
- CYP3A4: biochemical pActivity 4.9
- HDAC6: biochemical pActivity 6.09
- ADORA1: biochemical pActivity 5.61
- CA14: biochemical pActivity 5.27
- NEU1: biochemical pActivity 5.01
- MMP1: biochemical pActivity 4.29
- ADORA2A: biochemical pActivity 5.16
- HSD17B8: biochemical pActivity 5.27
- BLM: biochemical pActivity 4.5
- CYP2C8: biochemical pActivity 5.46
- PRSS1: biochemical pActivity 4.81
- PSMB5: cellular pActivity 5.58
- CXCR1: cellular pActivity 5.32
- PPO2: biochemical pActivity 4.51
- CDK5: biochemical pActivity 4.2
- AVPR2: cellular pActivity 4.81
- POLH: biochemical pActivity 4.8
- SULT1A1: biochemical pActivity 6.54
- UREA: biochemical pActivity 4.96
- ATP2A1: biochemical pActivity 5.05
- CHRM2: cellular pActivity 5.0
- HIF1AN: biochemical pActivity 4.99
- XDH: biochemical pActivity 5.55
- MAOA: biochemical pActivity 5.55
- PRSS3: biochemical pActivity 4.81
- CTRB1: biochemical pActivity 4.0
- PDE2A (phosphodiesterase 2A): biochemical pActivity 4.09
- CYP1A2: biochemical pActivity 5.9
- CDK6 (cyclin dependent kinase 6): biochemical pActivity 4.6
- CSNK2A3: biochemical pActivity 6.1
- ALDH1A1: biochemical pActivity 4.53
- CA12 (carbonic anhydrase 12): biochemical pActivity 5.03
- TSHR: biochemical pActivity 4.8
- FBXO3: biochemical pActivity 4.8
- ALK: biochemical pActivity 5.48
- CD38 (CD38 molecule): biochemical pActivity 4.42
- BCL9: biochemical pActivity 5.0
- ELAVL1: biochemical pActivity 5.85
- DPP4: biochemical pActivity 5.02
- DPP3: biochemical pActivity 4.13
- CA13: biochemical pActivity 5.04
- CCR4: cellular pActivity 4.99
- DDL: biochemical pActivity 4.89
- PPARG: biochemical pActivity 4.58
- MMP3: biochemical pActivity 5.25
- YES1 (YES proto-oncogene 1, Src family tyrosine kinase): biochemical pActivity 6.33
- USP2 (ubiquitin specific peptidase 2): biochemical pActivity 4.62
- PYGL: biochemical pActivity 5.32
- SIRT6: biochemical pActivity 5.72
- CFTR: biochemical pActivity 4.59
- CAMK2B: biochemical pActivity 5.52
- CCNB3: biochemical pActivity 4.12
- CYP19A1: biochemical pActivity 7.92
- NOX4: cellular pActivity 6.17
- CELA1: biochemical pActivity 4.3
- NEK6: biochemical pActivity 5.37
- PMP22: biochemical pActivity 4.32
- GLR1: biochemical pActivity 4.31
- NFKB1: biochemical pActivity 5.25
- MAPK10: biochemical pActivity 5.64
- ADRA1A: biochemical pActivity 4.88
- THRB: biochemical pActivity 4.35
- SLC16A1: cellular pActivity 4.85
- ABCB1: biochemical pActivity 5.15; cellular pActivity 4.28
- NT5E (5'-nucleotidase ecto): inhibitor; biochemical pActivity 4.34; cellular pActivity 7.34
- SRC: biochemical pActivity 5.87
- AKR1B10: biochemical pActivity 5.72
- SORD: biochemical pActivity 4.45
- HPGD (15-hydroxyprostaglandin dehydrogenase): biochemical pActivity 4.7
- ABCC1: cellular pActivity 5.36
- IGF1R: biochemical pActivity 6.52
- SPHK1: biochemical pActivity 5.55
- REP: biochemical pActivity 4.35
- APP: biochemical pActivity 5.36
- XK: biochemical pActivity 5.11
- FFP: biochemical pActivity 4.28
- BCHE: biochemical pActivity 4.17
